Set: Increased Spleen Germinal Center Size MP:0008483
Species: Mus musculus
Database: Enrichr library MGI Mammalian Phenotype Level 4 2024
Set type: genes associated with a phenotype
Resource: http://www.informatics.jax.org/

Genes (19):
Scarf1, Ociad1, Ncoa3, Tnfsf13, Fcamr, S1pr2, Tnfrsf13b, Ptpn22, Efhd2, Tnfrsf21, Mapkapk2, Becn1, St6galnac2, Pkn1, St3gal2, MIR146A, Tyrobp, Rgs13, Lgals9
